Relations of Homo sapiens RABGGTA in curated interaction databases, through Pathway Commons

RABGGTA interacts with APEX1 (BioGRID) [PMID 28986522]; ARHGAP18 (BioGRID) [PMID 33961781]; ASNS (BioGRID) [PMID 33961781]; BCAR1 (BioGRID) [PMID 33001583]; BMPR2 (HPRD) [PMID 15188402]; BTF3L4 (BioGRID) [PMID 33961781]; CCDC12 (BioGRID) [PMID 33961781]; CHM (IntAct/BioGRID/HPRD) [PMID 12620235, 21905166, 28514442, 33961781, 35271311]; CHML (IntAct/BioGRID) [PMID 28514442, 33961781, 35271311]; DPCD (IntAct/BioGRID) [PMID 28514442, 33961781]; DST (BioGRID) [PMID 35831314]; EEF1E1 (BioGRID) [PMID 35271311]; EIF2S2 (BioGRID) [PMID 35831314]; EIF2S3 (BioGRID) [PMID 35831314]; ENSA (IntAct/BioGRID) [PMID 28514442, 33961781]; EPS8L2 (BioGRID) [PMID 33961781]; ERC1 (BioGRID) [PMID 35831314]; ETFB (BioGRID) [PMID 26344197]; GAPDH (IntAct/BioGRID) [PMID 28514442, 33961781]; GPIHBP1 (BioGRID) [PMID 33961781]; HRAS (BioGRID) [PMID 33961781]; HTATIP2 (BioGRID) [PMID 35831314]; ILVBL (IntAct/BioGRID) [PMID 28514442, 33961781]; IRF6 (BioGRID) [PMID 35831314]; KLHL17 (BioGRID) [PMID 33961781].
RABGGTA interacts with LAMP3 (IntAct/BioGRID) [PMID 28514442, 33961781]; MANF (BioGRID) [PMID 33961781]; NEK4 (IntAct/BioGRID) [PMID 25798074]; PALM (BioGRID) [PMID 33961781]; PALM3 (BioGRID) [PMID 33961781]; PDXDC1 (BioGRID) [PMID 35831314]; PFDN2 (BioGRID) [PMID 22863883]; PPP1R12A (BioGRID) [PMID 33961781]; PPP1R16A (BioGRID) [PMID 33961781]; PRKN (BioGRID) [PMID 35256949]; PSME4 (BioGRID) [PMID 35831314]; PUS7 (BioGRID) [PMID 33961781]; PYM1 (BioGRID) [PMID 33961781]; RAB1A (IntAct/BioGRID/HPRD) [PMID 7991565, 28514442, 33961781]; RAB1B (IntAct/BioGRID) [PMID 26186194, 28514442, 33961781]; RAB20 (BioGRID) [PMID 33961781]; RAB24 (BioGRID) [PMID 33961781]; RAB26 (BioGRID) [PMID 33961781]; RAB27A (BioGRID) [PMID 33961781]; RAB29 (IntAct/BioGRID) [PMID 28514442, 33961781]; RAB2B (BioGRID) [PMID 33961781]; RAB30 (IntAct/BioGRID) [PMID 28514442, 33961781]; RAB31 (IntAct/BioGRID) [PMID 26186194, 28514442, 33961781]; RAB32 (IntAct/BioGRID) [PMID 26186194, 28514442, 33961781]; RAB33A (BioGRID) [PMID 33961781].
RABGGTA interacts with RAB3A (BioGRID) [PMID 26186194, 33961781]; RAB43 (BioGRID) [PMID 33961781]; RAB4A (BioGRID) [PMID 33961781]; RAB5A (IntAct/BioGRID) [PMID 28514442, 29568061, 33961781]; RAB5C (BioGRID) [PMID 33961781, 34079125]; RAB6B (IntAct/BioGRID) [PMID 28514442, 33961781]; RAB7B (IntAct/BioGRID) [PMID 28514442, 33961781]; RAB8A (IntAct) [PMID 26824392]; RAB9A (IntAct/BioGRID) [PMID 28514442, 33961781]; RAB9B (IntAct/BioGRID) [PMID 26186194, 28514442, 33961781]; RABGGTB (IntAct/BioGRID/HPRD) [PMID 12620235, 26186194, 26344197, 28514442, 32296183, 33961781 and 1 more]; RBMXL2 (BioGRID) [PMID 22939629]; RRAS2 (BioGRID) [PMID 33961781]; RTF2 (BioGRID) [PMID 33961781]; SEC13 (BioGRID) [PMID 35271311]; SEC31A (BioGRID) [PMID 35271311]; SERPINA3 (BioGRID) [PMID 33961781]; SH2D4A (BioGRID) [PMID 33961781]; SSB (BioGRID) [PMID 22863883]; TRIM67 (BioGRID) [PMID 36215168]; TUBB2B (BioGRID) [PMID 33961781]; UBA2 (BioGRID) [PMID 22863883]; UBD (BioGRID) [PMID 33961781]; UGGT1 (BioGRID) [PMID 35831314]; VBP1 (BioGRID) [PMID 22863883].
RABGGTA interacts with VPS25 (BioGRID) [PMID 33961781]; VPS26A (BioGRID) [PMID 35831314]; VPS26B (BioGRID) [PMID 35831314]; VPS35 (BioGRID) [PMID 35831314]; YKT6 (IntAct/BioGRID) [PMID 28514442, 33961781].
RABGGTA is in a complex with CHM (CORUM) [PMID 18532927]; RAB3A (CORUM) [PMID 18532927]; RABGGTB (IntAct) [PMID 12702202, 14681455].